Organism: Homo sapiens
Source: Harmonizome dataset CTD Gene-Chemical Interactions
Set type: chemical
Association: gene-chemical associations by manual literature curation
Measurement: association by literature curation

Genes (8):
PPARG, HMOX1, NQO1, PTGS2, NFE2L2, CASP3, PCNA, ESR1

Gene set: beta-Tocopherol
A tocopherol in which the chroman-6-ol core is substituted by methyl groups at positions 5 and 8. While it is found in low concentrations in many vegetable oils, only cottonseed oil contains significant amounts. (Chemical Entities of Biological Interest Ontology, CHEBI_47771)
Link: http://ctdbase.org/detail.go?type=chem&acc=D024503
